Organism: Homo sapiens
Source: Harmonizome dataset GO Biological Process Annotations 2025
Set type: biological process
Association: gene-biological process associations from curated gene annotations
Measurement: association by literature curation

Genes (60):
- GBP1 (guanylate binding protein 1)
- UPF1 (UPF1 RNA helicase and ATPase)
- CCL3 (C-C motif chemokine ligand 3)
- ZC3H12A (zinc finger CCCH-type containing 12A)
- ADAMTS12 (ADAM metallopeptidase with thrombospondin type 1 motif 12)
- YTHDC2 (YTH N6-methyladenosine RNA binding protein C2)
- MYLK3 (myosin light chain kinase 3)
- CHI3L1 (chitinase 3 like 1)
- USP32 (ubiquitin specific peptidase 32)
- SMPD1 (sphingomyelin phosphodiesterase 1)
- ADAMTS7 (ADAM metallopeptidase with thrombospondin type 1 motif 7)
- SPAM1 (sperm adhesion molecule 1)
- PRKCA (protein kinase C alpha)
- RELA (RELA proto-oncogene, NF-kB subunit)
- TAF9 (TATA-box binding protein associated factor 9)
- CITED1 (Cbp/p300 interacting transactivator with ED-rich tail 1)
- IL1R1 (interleukin 1 receptor type 1)
- HYAL3 (hyaluronidase 3)
- NFKB1 (nuclear factor kappa B subunit 1)
- GBP2 (guanylate binding protein 2)
- SRC (SRC proto-oncogene, non-receptor tyrosine kinase)
- SNCA (synuclein alpha)
- MAPK13 (mitogen-activated protein kinase 13)
- CD47 (CD47 molecule)
- HDAC4 (histone deacetylase 4)
- ACOD1 (aconitate decarboxylase 1)
- TNFRSF11A (TNF receptor superfamily member 11a)
- NKX3-1 (NK3 homeobox 1)
- RC3H1 (ring finger and CCCH-type domains 1)
- SOX9 (SRY-box transcription factor 9)
- PYCARD (PYD and CARD domain containing)
- ATL1 (atlastin GTPase 1)
- IRAK1 (interleukin 1 receptor associated kinase 1)
- NLRP7 (NLR family pyrin domain containing 7)
- PTGIS (prostaglandin I2 synthase)
- NR1D1 (nuclear receptor subfamily 1 group D member 1)
- MYD88 (MYD88 innate immune signal transduction adaptor)
- IL1B (interleukin 1 beta)
- SFRP1 (secreted frizzled related protein 1)
- TRAF6 (TNF receptor associated factor 6)
- CACTIN (cactin, spliceosome C complex subunit)
- IRAK2 (interleukin 1 receptor associated kinase 2)
- ANKRD1 (ankyrin repeat domain 1)
- HIF1A (hypoxia inducible factor 1 subunit alpha)
- SELE (selectin E)
- HYAL2 (hyaluronidase 2)
- TANK (TRAF family member associated NFKB activator)
- IRAK3 (interleukin 1 receptor associated kinase 3)
- TLE5 (TLE family member 5, transcriptional modulator)
- APP (amyloid beta precursor protein)
- CCL5 (C-C motif chemokine ligand 5)
- HAS2 (hyaluronan synthase 2)
- SIRPA (signal regulatory protein alpha)
- IGBP1 (immunoglobulin binding protein 1)
- RBMX (RNA binding motif protein X-linked)
- CXCL8 (C-X-C motif chemokine ligand 8)
- MAPK11 (mitogen-activated protein kinase 11)
- DAB2IP (DAB2 interacting protein)
- LGALS9 (galectin 9)
- CCL2 (C-C motif chemokine ligand 2)

Gene list: response to interleukin-1
Any process that results in a change in state or activity of a cell or an organism (in terms of movement, secretion, enzyme production, gene expression, etc.) as a result of an interleukin-1 stimulus. (Gene Ontology, GO_0070555)
Link: http://amigo.geneontology.org/amigo/term/GO:0070555
